# receptor-mediated endocytosis

Organism: Macaca mulatta
Source: Gene Ontology annotations
Aspect: biological process
Evidence codes: IBA biological aspect of ancestor; IEA electronic annotation; ISS sequence or structural similarity

An endocytosis process in which cell surface receptors ensure specificity of transport. A specific receptor on the cell surface binds tightly to the extracellular macromolecule (the ligand) that it recognizes; the plasma-membrane region containing the receptor-ligand complex then undergoes endocytosis, forming a transport vesicle containing the receptor-ligand complex and excluding most other plasma-membrane proteins. Receptor-mediated endocytosis generally occurs via clathrin-coated pits and vesicles.

Genes annotated directly (1):
- PLA2R1 (phospholipase A2 receptor 1): involved in, IBA; IEA; ISS

Genes annotated directly: involved in, IEA; IBA (5):
CLTC CLTCL1 LRP1 LRP2 RAB9B

Genes annotated directly: involved in, IEA (28):
HFE, HIP1, STAB2, TMEM108, CD14, SORL1, MICALL1, CXCL16, APOE, LRP1B, WASF1, ADRB2, LDLRAP1, TFRC, LDLR, ASGR1, SNX9, PICALM, TFR2, HMMR, MSR1, DNM2, PLXNB2, RAB15, HIP1R,
GAK, LYVE1, DNM1

Genes annotated directly: involved in, IBA (11):
AMN, F7EYA0, DAB2, LY75, MRC2, CLEC19A, AP1B1, LDLRAD3, RALBP1, LRP8, DNAJC13

Genes annotated directly: involved in, IBA; IEA (8):
CD36, CLEC9A, CLN3, LMBR1L, MRC1, RAB9A, SCARB2, VLDLR

Further genes annotated to more specific terms (75):
- NEDD4 (NEDD4 E3 ubiquitin protein ligase)
- RALB (RAS like proto-oncogene B)
- SCYL2 (SCY1 like pseudokinase 2)
- SNX1 (sorting nexin 1)
- HSPA8 (heat shock protein family A (Hsp70) member 8)
- CAV2 (caveolin 2)
- FCMR (Fc mu receptor)
- CLTA (clathrin light chain A)
- CD81 (CD81 molecule)
- SYK (spleen associated tyrosine kinase)
- FNBP1L (formin binding protein 1 like)
- FCGR3 (Fc gamma receptor III)
- AP2B1 (adaptor related protein complex 2 subunit beta 1)
- CALY (calcyon neuron specific vesicular protein)
- CXCL8 (C-X-C motif chemokine ligand 8)
- INPP5F (inositol polyphosphate-5-phosphatase F)
- GRB2 (growth factor receptor bound protein 2)
- SIGLEC1 (sialic acid binding Ig like lectin 1)
- ARHGEF37 (Rho guanine nucleotide exchange factor 37)
- FCHO1 (FCH and mu domain containing endocytic adaptor 1)
- CANX (calnexin)
- RAMP3 (receptor activity modifying protein 3)
- AP3M1 (adaptor related protein complex 3 subunit mu 1)
- GPR107 (G protein-coupled receptor 107)
- RALA (RAS like proto-oncogene A)
- ADM (adrenomedullin)
- ENTREP1 (endosomal transmembrane epsin interactor 1)
- FCER1G (Fc epsilon receptor Ig)
- SGIP1 (SH3GL interacting endocytic adaptor 1)
- SNAP91 (synaptosome associated protein 91)
- CTSL (cathepsin L)
- HGS (hepatocyte growth factor-regulated tyrosine kinase substrate)
- GRK2 (G protein-coupled receptor kinase 2)
- ITSN1 (intersectin 1)
- EPS15 (epidermal growth factor receptor pathway substrate 15)
- RAMP1 (receptor activity modifying protein 1)
- GAS7 (growth arrest specific 7)
- PIKFYVE (phosphoinositide kinase, FYVE-type zinc finger containing)
- AP2A1 (adaptor related protein complex 2 subunit alpha 1)
- CXCR2 (C-X-C motif chemokine receptor 2)
- ARR3 (arrestin 3)
- TPCN2 (two pore segment channel 2)
- CLTB (clathrin light chain B)
- ITSN2 (intersectin 2)
- NEDD4L (NEDD4 like E3 ubiquitin protein ligase)
- RAB31 (RAB31, member RAS oncogene family)
- CXCR1 (C-X-C motif chemokine receptor 1)
- MYO6 (myosin VI)
- LOC709412 (heat shock cognate 71 kDa protein-like)
- EPN1 (epsin 1)
- EPN3 (epsin 3)
- LOC703257
- SNCA (synuclein alpha)
- ENTHD1 (ENTH domain containing 1)
- FCHSD2 (FCH and double SH3 domains 2)
- CD9 (CD9 molecule)
- EPN2 (epsin 2)
- AP2S1 (adaptor related protein complex 2 subunit sigma 1)
- SAG (S-antigen visual arrestin)
- RAMP2 (receptor activity modifying protein 2)
- FCHO2 (FCH and mu domain containing endocytic adaptor 2)
- AP2A2 (adaptor related protein complex 2 subunit alpha 2)
- ARRB2 (arrestin beta 2)
- FCER2 (Fc epsilon receptor II)
- ITCH (itchy E3 ubiquitin protein ligase)
- STON2 (stonin 2)
- GRK3 (G protein-coupled receptor kinase 3)
- ARRB1 (arrestin beta 1)
- SLC9B2 (solute carrier family 9 member B2)
- DRD3 (dopamine receptor D3)
- AP2M1 (adaptor related protein complex 2 subunit mu 1)
- DNAJC6 (DnaJ heat shock protein family (Hsp40) member C6)
- CALCRL (calcitonin receptor like receptor)
- LMBRD1 (LMBR1 domain containing 1)
- ACKR3 (atypical chemokine receptor 3)

Identifier: GO:0006898
Synonyms: receptor mediated endocytosis
Parent terms: is a endocytosis; is a vesicle-mediated transport
Child terms with annotated genes: receptor-mediated endocytosis of virus by host cell (6); receptor internalization (44); clathrin-dependent endocytosis (36); receptor-mediated endocytosis involved in cholesterol transport (2); endocytic iron import into cell (2); Fc receptor-mediated immune complex endocytosis (3)
